Organism: Mus musculus
Source: miEAA, NPInter mature

microRNAs (18):
mmu-miR-290a-3p, mmu-miR-1894-3p, mmu-miR-383-5p, mmu-miR-467a-3p, mmu-miR-743b-3p, mmu-miR-17-3p, mmu-miR-6383, mmu-miR-106a-5p, mmu-miR-292a-3p, mmu-miR-743a-3p, mmu-miR-763, mmu-miR-615-3p, mmu-miR-106b-3p, mmu-miR-20a-3p, mmu-miR-1958, mmu-miR-702-3p, mmu-miR-20b-3p, mmu-miR-93-3p

microRNA set: Eif4h
